Organism: Mus musculus
Source: miEAA, miRTarBase mature

microRNAs (1):
- mmu-miR-30e-5p

microRNA set: Arid5b
